Phenotype: pharyngeal relaxation defective
Species: Caenorhabditis elegans
Database: WormBase phenotype annotations
Description: Defects in rhythmic pharyngeal relaxations compared to control animals. In C. elegans pharyngeal relaxation follows a contraction event and facilitates bacterial trapping within the pharynx while expelling liquid.
Identifier: WBPhenotype:0000330
Parent terms: is a pharyngeal relaxation variant
Child terms with annotated genes: terminal bulb relaxation variant (5)

Genes whose perturbation gives this phenotype (2):
- eat-4 (Major facilitator superfamily (MFS) profile domain-containing protein;putative vesicular glutamate transporter eat-4): (allele) WBPaper00001709
- eat-6 (Sodium/potassium-transporting ATPase subunit alpha): (allele) WBPaper00001709

Further genes annotated to more specific terms (5):
eat-13, eat-14, egl-19, gpb-2, phm-2
